Organism: Homo sapiens
Source: Enrichr library ARCHS4 TFs Coexp
Set type: genes whose expression correlates most with the named gene across public RNA-seq samples
Resource: http://amp.pharm.mssm.edu/archs4

Genes (299):
EFS, CEP290, ZNF581, HDAC2, TPTE2P2, RP11-383G10.3, RPS8P6, ZNHIT3, TSPAN18, COX18, DERL3, RP11-178C3.6, SOX11, CTD-2218G20.1, NACAD, CYTH2, FO538757.1, RPS15AP38, ZNF827, MKRN5P, TEX13D, FDPSP5, RPL9P28, IRX2-DT, FBXW10,
RPS24P17, LYG2, AC096649.1, RPL30P7, CRLF3, TSSC2, TPT1P1, GRIN2D, RP11-531F16.3, FER1L6, EP300, PHF14, TMEM88, APEX2, USP49, CACNA1A, AC024060.1, RP11-220H4.6, SBK1, RP11-397E7.1, CCDC184, ZNF496, RPL31P15, NPAP1P2, TNRC18P2,
RP11-158M2.6, AGAP9, SOX1, NPIPA7, RPSAP24, NSD3, BEST2, TMEM134, DMAC1P1, CDKN1C, RP11-325O24.5, RPL36AP55, RPL22P19, RPL38P3, TMEM8B, LRRC56, LENG9, RP11-578O24.2, RPL5P11, AC009963.5, ZNF550, AC004019.10, ZNF114, TARS2, CTC-550B14.1,
ADAMTS13, RPL13, NEDD4L, PHF21B, RPSAP20, FOXG1, CEP170, RP11-156G14.6, RPL5P22, ANO8, THAP12P3, ST13P11, GS1-531I17.3, GTPBP3, CHRNB4, DMAC2, MAPK3, GOLGB1, RP11-213G2.5, RPS15AP17, RPL17P25, RPL36AP10, LUC7L3, DPYSL4, PFDN6,
RPL32P31, BCL7B, RP11-244N20.7, ADAMTSL3, LEO1, NFASC, RP11-477G18.2, RPS23P1, RPL38P1, OR9Q1, GJD2, RP11-296E7.1, HSD11B1L, GREM2, RPL17P3, SAXO4, MAGEB10, COX11P1, IGF2BP2, BORCS8, GATD1, SRGAP3, CNTFR, ZNF18, SVBP,
RP11-213G2.3, RP11-415K20.1, CTC-479C5.11, RP11-12J10.3, ZNF236, ZNF619, CRCP, CTB-159G17.3, ERCC5, RP11-81A1.3, ZNF629, VHL, RPL3P4, CFAP44, ROBO3, OTP, KB-1090H4.2, RPS2P35, STX8, CFAP119, RPL35AP31, RPS19, RP11-384B12.3, RP11-169L17.3, PAAF1,
OLA1P1, AL354828.2, KRTAP9-6, NUGGC, RP11-82H13.2, FAM120A2P, FAM9B, ADAP1, ZNF213, IGDCC3, METTL9, LRRC36, CILP2, RP1-249H1.3, COX20P2, CCDC39, AC009060.2, AC073109.2, NPIPA3, AC073657.1, SIX5, RPL36AP40, XAGE5, LHX5, CRB2,
CTD-2012J19.2, RPS3AP42, RXFP4, ABCC10, HDAC6, SCN11A, TWF1P1, TPM4P1, TSPAN11, RPS15P9, FBXW7, AC005086.3, SMARCA4, RP11-175B9.3, PHF21A, PRDX2, MTND4P30, SP8, RP5-1118D24.2, FAM229A, TTC3, EFHB, RP11-366M4.2, UBBP5, APC2,
EIF2S2P3, POU3F3, LNP1, LPAR2, ZNF302, RP11-216N21.2, HMGB1P39, CYP51A1P1, RPL17P37, LINC02898, CHD9, ZDHHC13, CACUL1, LRRN1, RP4-738P11.4, TMEM240, HNRNPA1P40, RPS15AP11, RP11-94D20.1, NLGN2, IRX1, TPT1P2, ARK2C, SNRNP25, ZNF579,
RMND5B, IZUMO1, RP3-342P20.2, ATP5MC1P4, SDF2L1, TUBAP2, COX6B2, LRRC37A13P, STK32A, SPATA31G1, ZFTA, SPATA31A7, SEPTIN3, PGM5P2, ZNF74, RPL19P11, RPS27P15, MAB21L3, RILPL1, SEPHS1P1, ZFHX2, RP1-161C16.1, SLITRK3, TNRC6B, APOBEC4,
DIRAS1, TSGA13, AP000620.1, PSMD4, RPL9P18, AC104843.3, GPC2, PCDH17, COPRS, PLK5, BAD, RP11-195C7.2, RP11-791G16.2, RP11-344H11.5, SMPD3, PCCA, BAZ2B, BRWD3, HES5, RP11-478C6.4, SEC14L4, RP11-1046B16.1, RP11-134F2.7, RP11-445N18.3, PCDHB19P,
NDUFB1P1, CLBA1, RP11-159H10.1, FMC1, RP11-793K1.1, RPS3AP43, RP11-299L17.1, AC069154.4, SNX19, PFN1P8, NKX6-2, AFDN, EIF2S2P4, MRPL52, SALL2, RGMB, RPS7P6, TMEM266, ADGRD2, GDF1, GS1-21A4.2, NANOGNB, HMGN2P17, OR7E94P

Gene set: SOX3 human tf ARCHS4 coexpression
